U3 snoRNA binding
Bos taurus, Gene Ontology annotations

Binding to a U3 small nucleolar RNA.

Identifier: GO:0034511
Parent terms: is a snoRNA binding
Aspect: molecular function
Evidence codes: IBA biological aspect of ancestor; IEA electronic annotation

Genes annotated directly (3):
- RRP9 (ribosomal RNA processing 9, U3 small nucleolar RNA binding protein): contributes to, IEA | enables, IEA
- TBL3 (transducin beta like 3): enables, IBA
- PDCD11 (programmed cell death 11): enables, IBA

Genes annotated directly: enables, IEA (4):
ISG20, XRCC5, DHX37, UTP25
